Organism: Homo sapiens
Source: Enrichr library ARCHS4 TFs Coexp
Set type: genes whose expression correlates most with the named gene across public RNA-seq samples
Resource: http://amp.pharm.mssm.edu/archs4

Genes (299):
PGM5P4, MTMR7, ZNF562, ASB3, RMP64, AC003989.4, THADA, PTPN13, SOX6, C3orf80, NCBP2, FAM110B, ZNF502, TMEM178B, NANP, CXCL1, CSNK1A1, RP11-453E17.4, BSCL2, RPL39P40, PLA2G5, SEC31A, YWHAQ, OR7A5, KIFAP3,
LINC00680, ARL1, LLNLR-271C9.1, TM2D3, ELOA, SLC38A8, TULP3, MAP2, ZNF841, LMO3, ZNF432, TASP1, MTND6P5, ZNF34, ACBD6, ZNF568, TMEM61, OXCT1, FAM13C, PLCE1, PVR, PALS1, MIS12, SPMIP9, ATXN10,
CREB3, GJA1P1, RP11-113K21.3, ATP6V1A, KRT8P8, SRP9, RP11-113C12.4, DRC8, CDKL3, NAA20, VTA1, ZNF334, JAKMIP2, RANBP17, SCOCP1, TTC34, CERS5, ANO7L1, ELL2, MORF4L1, COPB1, SCN10A, ITGB8, RARS2, ZNF300,
HSD3BP5, ZNF253, UCN3, SPRYD7, NDUFA5, PCMTD2, GAPDHP32, GARRE1, VPS37A, STRAP, RP11-235D19.4, RP11-474D14.2, CLDN12, RP11-754I20.3, CSNK1G3, PCDHA4, AL022067.1, PAQR3, TRIM75, FXNP2, IFRD1, COPB2, RP11-460N20.7, FBXO15, RP11-175G14.2,
CHMP5, MAPK6, AC004461.4, PI15, OR2T32P, SETP22, HECW2, EDC3, RP11-1281K21.1, AMACR, ZNF197, NOPCHAP1, ZFP82, YIPF5, GPX8, MAGEH1, TM9SF2, TCP1, ZNF90P2, CNTNAP2, EFCAB3, TUBB8P2, ATL1, RP11-488L18.6, SLC38A4,
FGF12, CNTN6, PRCP, DNTTIP2, ASS1P11, AC007881.4, GLDN, RP11-526A4.1, CRMP1, PCSK5, PYGO1, SLC7A2, SLC19A4P, NBEA, ZNF680, RPS16P8, VBP1, UFM1, LANCL3, PPME1, ZDHHC17, RNF14, GDAP1, NKIRAS1, RSPRY1,
VN1R83P, APC, MYO6, PCDHB12, MAP1LC3B, CAPS2, TBCK, RPAP2, RANBP6, LCMT1, RP1-102G20.2, BCAS2, CXADR, PTP4A1, TDRD15, MYG1, SH3RF1, MLLT11, FERP1, FAP, RP3-525L6.2, RP11-203I2.2, TSG101, ZNF649, RP11-54D18.2,
FAR2P2, FBXO8, RP11-167N24.3, ZPBP2, ZNF549, ZNF83, GOLT1B, RBM11, IQUB, AC108448.2, FAM218A, ARMCX3, ZNF20, POTEB3, ARMCX2, PRSS58, RAB2A, SRP54, USP47, RAB22A, GET1, PKD1L3, MORF4L2, ATP13A4, CDH8,
MTND5P28, SYT11, SLC35G2, NPAT, MAGED2, FPGT, HACD3, RPS15A, PGM3, CTD-2083E4.5, USP41P, RP11-792A8.3, CTC-471J1.10, MAGED1, CUL3, SHQ1, CRY1, ZNF602P, RP11-296O14.2, EIF1, ZNF603P, ACOT4, KRABD4, RINT1, RP11-537E18.1,
MTCO1P17, CFAP69, RP11-864J10.2, ZNF250, KCNMB2, HMG20A, DELEC1, SRR, MPDZ, HYKK, TRPV5, ZNF559, TP53BP1, AC074141.1, NLRP9P1, SRPRB, ACBD3, NECAP1, ARHGEF33, BTF3L4, IGSF5, ZNF577, STARD3NL, SEPTIN7, COPS4,
KCNH6, PTPN3, SYN3, LIG4, RP11-386I23.1, RYR3, GSX1, CCDC178, RPL7P57, FGF1, TAS2R13, NRG4, UBXN2B, MOSPD1, MATN1, PAPSS2, SRI, ZNF471, SEC22A, AIMP1P1, TAF9B, DYNAP, HS2ST1, BMERB1, AC074338.4,
RP11-481H12.1, ANGPTL4, TCAF1P1, RGPD6, SETBP1, COPS8, DIABLO, CRIPT, SLC35A5, NOL4, TUFT1, RP11-335E14.1, ANKRD10, ASCL1, SNX24, RP5-1163L11.2, CIAO2AP2, RP11-798K23.5, TMEM25, TRIM16L, OXR1, LCORL, FZD3, TGDS

Gene set: ZNF229 human tf ARCHS4 coexpression
